Curated Gene Ontology annotations of one organism
Evidence codes: EXP inferred from experiment; ISS sequence or structural similarity

glycerol metabolic process (biological process, GO:0006071)
- glpK (Glycerol kinase): involved in, ISS

glycerol kinase activity (molecular function, GO:0004370)
- glpK: enables, ISS

homoserine O-acetyltransferase activity (molecular function, GO:0004414)
- metXA (Homoserine O-acetyltransferase): enables, EXP PMID:28581482

Organism: Trichlorobacter lovleyi SZ
